somite 3
Danio rerio, ZFIN single-gene phenotypes, by affected structure or process

Undifferentiated mesodermal component of early trunk segment 3 or metamere, derived from paraxial mesoderm; forms the myotome, sclerotome and perhaps dermatome.

Identifier: ZFA:0000732
Parent terms: is a somite
Aspect: zebrafish anatomy

Genes whose perturbation gives this phenotype (5):
- chrd (chordin): (decreased size) chrd<tm84/tm84> ZDB-PUB-970210-8; (decreased size) chrd<tt250/tt250> ZDB-PUB-970210-8
- her1 (hairy-related 1): (somite border amorphous) her1<hu2124/hu2124> ZDB-PUB-120702-50
- dld (deltaD): (increased length) dld<tr233/tr233> ZDB-PUB-100726-2
- mib1 (MIB E3 ubiquitin protein ligase 1): (increased length) mib1<ta52b/ta52b> ZDB-PUB-100726-2
- fn1a (fibronectin 1a): (morphology) s843Tg + MO3-fn1a ZDB-PUB-120905-5
